# methoxsalen

Organism: Homo sapiens
Source: DSigDB
Evidence: approved drug, ChEMBL activity

Targets (4):
- CYP1A2 (cytochrome P450 family 1 subfamily A member 2): AC50 15.85 nM
- CYP2D6 (cytochrome P450 family 2 subfamily D member 6 (gene/pseudogene)): AC50 5011.87 nM; Potency 5011.9 nM
- CYP3A4 (cytochrome P450 family 3 subfamily A member 4): Potency 6309.6 nM; Potency 12589.3 nM; AC50 6309.57 nM
- ESR1 (estrogen receptor 1): Potency 25118.9 nM
